Organism: Mus musculus
Source: miEAA, miRTarBase mature

microRNAs (5):
mmu-miR-1927, mmu-miR-290a-5p, mmu-miR-292a-5p, mmu-miR-3471, mmu-miR-380-3p

microRNA set: Idi2
